# ADP-glyceromanno-heptose 6-epimerase activity

Organism: Pseudomonas aeruginosa PAO1
Source: Gene Ontology annotations
Aspect: molecular function
Evidence codes: IBA biological aspect of ancestor; IEA electronic annotation

Catalysis of the reaction: ADP-D-glycero-D-manno-heptose = ADP-L-glycero-D-manno-heptose.

Genes annotated directly (1):
- rfaD (ADP-L-glycero-D-mannoheptose-6-epimerase): enables, IEA; IBA

Identifier: GO:0008712
Parent terms: is a racemase and epimerase activity, acting on carbohydrates and derivatives
